Organism: Homo sapiens
Source: Gene Ontology annotations
Aspect: biological process
Evidence codes: IBA biological aspect of ancestor; IDA direct assay; IEA electronic annotation; IMP mutant phenotype; ISS sequence or structural similarity; NAS non-traceable author statement; TAS traceable author statement

Genes annotated directly (17):
- CD24 (CD24 molecule): involved in, IDA PMID:8223854
- CD52 (CD52 molecule): involved in, NAS PMID:8223854
- CD55 (CD55 molecule (Cromer blood group)): involved in, NAS PMID:8223854
- CXCL8 (C-X-C motif chemokine ligand 8): involved in, NAS PMID:37433790
- CXCR1 (C-X-C motif chemokine receptor 1): involved in, NAS PMID:37433790
- CYBA (cytochrome b-245 alpha chain): involved in, IMP PMID:2243141; NAS PMID:27048830
- CYBB (cytochrome b-245 beta chain): involved in, TAS PMID:12716910; NAS PMID:27048830; IMP PMID:9774399
- NCF1 (neutrophil cytosolic factor 1): involved in, NAS PMID:27048830; TAS PMID:7938008; IBA; IEA
- NCF1B (neutrophil cytosolic factor 1B (pseudogene)): involved in, IBA
- NCF1C (neutrophil cytosolic factor 1C (pseudogene)): involved in, IBA
- NCF2 (neutrophil cytosolic factor 2): involved in, NAS PMID:27048830; TAS PMID:7938008; IEA
- NCF4 (neutrophil cytosolic factor 4): involved in, NAS PMID:27048830; IEA
- NOX1 (NADPH oxidase 1): involved in, TAS PMID:16636067
- RAC1 (Rac family small GTPase 1): involved in, NAS PMID:27048830
- RAC2 (Rac family small GTPase 2): involved in, NAS PMID:27048830
- RAC3 (Rac family small GTPase 3): involved in, NAS PMID:27048830
- SLC11A1 (solute carrier family 11 member 1): involved in, ISS

Complexes and other annotated entities (4):
- Phagocyte NADPH oxidase complex, RAC2 variant: involved in, NAS PMID:27048830
- CXCL8-CXCR1 receptor-ligand complex: involved in, NAS PMID:37433790
- Phagocyte NADPH oxidase complex, RAC1 variant: involved in, NAS PMID:27048830
- Phagocyte NADPH oxidase complex, RAC3 variant: involved in, NAS PMID:27048830

Further genes annotated to more specific terms (5):
CYBC1, HCK, PIK3CD, PIK3CG, TREM2

GO term: respiratory burst
A phase of elevated metabolic activity, during which oxygen consumption increases; this leads to the production, by an NADH dependent system, of hydrogen peroxide (H2O2), superoxide anions and hydroxyl radicals.
Identifier: GO:0045730
Synonyms: metabolic burst; oxidative burst
Parent terms: is a metabolic process
Child terms with annotated genes: respiratory burst involved in defense response (5)
